HOXD12 (Homo sapiens): relations recorded in MSigDB transcription factor motif sets

HOXD12 has its expression controlled by CBFA2T2; CBFA2T3; CDC5L; CEBPD; GATA1; HNF1A; LEF1; PAX8; PTF1A; SP1; TCF4; TEF; ZIC3.